# Regulatory T(Treg) cell, Liver

Organism: Homo sapiens
Source: CellMarker 2.0
Tissue: Liver
Condition: normal

Marker genes (18):
- ARID5B (AT-rich interaction domain 5B): experiment (PMID 32351704)
- CD27 (CD27 molecule): experiment (PMID 34344786)
- CD3D (CD3 delta subunit of T-cell receptor complex): experiment (PMID 35430299)
- CD4 (CD4 molecule): experiment (PMID 35430299)
- CORO1B (coronin 1B): experiment (PMID 32351704)
- CTLA4 (cytotoxic T-lymphocyte associated protein 4): experiment (PMID 32351704, 35430299)
- ENTPD1 (ectonucleoside triphosphate diphosphohydrolase 1): reported as CD39; experiment (PMID 33721837)
- EZH2 (enhancer of zeste 2 polycomb repressive complex 2 subunit): experiment (PMID 34344786)
- FANK1 (fibronectin type III and ankyrin repeat domains 1): experiment (PMID 32351704)
- FCRL3 (Fc receptor like 3): experiment (PMID 34344786)
- FOXP3 (forkhead box P3): experiment (PMID 32351704, 35430299)
- GBP2 (guanylate binding protein 2): experiment (PMID 32351704)
- HLADR: experiment (PMID 33721837)
- ICA1 (islet cell autoantigen 1): experiment (PMID 32351704)
- IL2RA (interleukin 2 receptor subunit alpha): reported as CD25; experiment (PMID 32351704, 33774059, 35430299)
- RTKN2 (rhotekin 2): experiment (PMID 32351704)
- TIGIT (T cell immunoreceptor with Ig and ITIM domains): experiment (PMID 33721837, 34344786)
- TRAF3 (TNF receptor associated factor 3): experiment (PMID 34344786)

Cell Ontology: CL:0000815
Papers: Single-cell RNA sequencing reveals the heterogeneity of liver-resident immune cells in human. Cell discovery 2020 (PMID 32351704) | Erythropoietin administration expands regulatory T cells in patients with autoimmune hepatitis. Journal of autoimmunity 2021 (PMID 33721837) | Single-cell atlas of hepatic T cells reveals expansion of liver-resident naive-like CD4 + T cells in primary sclerosing cholangitis. Journal of hepatology 2021 (PMID 33774059) | Suppressor CD4 + T cells expressing HLA-G are expanded in the peripheral blood from patients with acute decompensation of cirrhosis. Gut 2021 (PMID 34344786) | Uncoupling immune trajectories of response and adverse events from anti-PD-1 immunotherapy in hepatocellular carcinoma. Journal of hepatology 2022 (PMID 35430299)
